GO term: monoterpenoid metabolic process
Species: Homo sapiens
Database: Gene Ontology annotations
Description: The chemical reactions and pathways involving monoterpenoid compounds, terpenoids having a C10 skeleton.
Identifier: GO:0016098
Synonyms: monoterpenoid metabolism
Parent terms: is a terpenoid metabolic process
Aspect: biological process
Evidence codes: IDA direct assay

Genes annotated directly (6):
- CYP3A4 (cytochrome P450 family 3 subfamily A member 4): involved in, IDA PMID:16401082
- CYP2C9 (cytochrome P450 family 2 subfamily C member 9): involved in, IDA PMID:16401082
- CYP2C19 (cytochrome P450 family 2 subfamily C member 19): involved in, IDA PMID:16401082
- CYP2E1 (cytochrome P450 family 2 subfamily E member 1): involved in, IDA PMID:16401082
- CYP1A2 (cytochrome P450 family 1 subfamily A member 2): involved in, IDA PMID:16401082
- CYP2D6 (cytochrome P450 family 2 subfamily D member 6 (gene/pseudogene)): involved in, IDA PMID:16401082
